homocysteine metabolic process
Saccharomyces cerevisiae S288C, Gene Ontology annotations

The chemical reactions and pathways involving homocysteine, the amino acid alpha-amino-gamma-mercaptobutanoic acid. Homocysteine is an important intermediate in the metabolic reactions of its S-methyl derivative, methionine.

Identifier: GO:0050667
Synonyms: Hcy metabolic process; Hcy metabolism; homocysteine metabolism
Parent terms: is a sulfur amino acid metabolic process; is a non-proteinogenic amino acid metabolic process
Child terms with annotated genes: transsulfuration (9); L-methionine cycle (9); L-homocysteine catabolic process (1); L-homocysteine biosynthetic process (3)
Aspect: biological process
Evidence codes: IEA electronic annotation; RCA reviewed computational analysis

Genes annotated directly (6):
- HSU1 (cystathionine gamma-synthase): involved in, IEA
- CYS4 (cystathionine beta-synthase CYS4): involved in, RCA
- STR3 (cystathionine beta-lyase STR3): involved in, RCA
- CYS3 (cystathionine gamma-lyase CYS3): involved in, RCA
- STR2 (cystathionine gamma-synthase): involved in, IEA; RCA
- YML082W (putative cystathionine gamma-synthase): involved in, IEA

Further genes annotated to more specific terms (14):
- MEU1 (S-methyl-5-thioadenosine phosphorylase)
- SAH1 (adenosylhomocysteinase)
- MDE1 (methylthioribulose 1-phosphate dehydratase MDE1)
- MET6 (5-methyltetrahydropteroyltriglutamate-homocysteine S-methyltransferase)
- MRI1 (S-methyl-5-thioribose-1-phosphate isomerase MRI1)
- ADI1 (acireductone dioxygenase (Ni2+-requiring))
- UTR4 (putative acireductone synthase UTR4)
- SAM4 (S-adenosylmethionine-homocysteine S-methyltransferase SAM4)
- SAM1 (methionine adenosyltransferase SAM1)
- IRC7 (cysteine-S-conjugate beta-lyase IRC7)
- MET17 (bifunctional cysteine synthase/O-acetylhomoserine aminocarboxypropyltransferase MET17)
- LAP3 (bleomycin hydrolase)
- YHR112C (putative cystathionine beta-lyase)
- MET2 (homoserine O-acetyltransferase)
